Transcription factor: ZNF853 (zinc finger protein 853)
Species: Homo sapiens
Database: DoRothEA, low-confidence levels D and E
Confidence scale: A (highest, curated) to E (lowest, predicted from motifs or co-expression)

Confidence E, positive mode of regulation (519):
PPP1R12B, AOPEP, SYNE1, NACAD, USP20, SPECC1L, HSPB6, TGFB1, CLIP2, TLN1, DIP2C, CTSF, CRYL1, DPT, TPM2, EBF4, PRRC2A, WFS1, PSD, POPDC2, LONRF2, TMEM121, SMIM1, IRF2BP1, SOD3,
SNN, CBX7, CCDC102A, CASKIN1, USP11, FGFR1, NECAB1, RBM38, BEX4, ZBTB42, TCEAL1, KANK2, PKN1, DARS2, PLCL1, TCF7L1, LRP3, GLIS2, PLD5, ZNF32, DENND1A, ASPNAT, NACA, TMEM8B, MSRB3,
MECP2, GLG1, CNTN1, GRIK5, FBXW4, TBKBP1, SCN7A, PLD3, MAP1A, SAMD4A, RAB34, UHMK1, NFIX, SKI, GYG1, TSPAN13, SOBP, SLC41A1, TNS1, SHF, DCHS1, PDZD4, APBB1, C1QTNF4, IL17D,
FLNC, ADAM11, NOP53, GIT1, ITGA9, CBX6, LOXL1, PLPP7, ZCCHC24, SAMD14, TMEM240, GRID1, DYNC1I1, VPS37D, PCDHB16, CLSTN1, POPDC1, CACNA2D3, PLEKHO1, COL6A1, DZIP1, SNAP47, CYTH3, RAI2, REEP2,
TCEA2, TUBG2, TBC1D1, ZNF358, KIAA1614, NCS1, PALM, CCDC8, PRNP, FBXO2, DMPK, METRN, FAM181B, MCRIP1, ADGRA2, CCDC92, THAP7, GAREM2, TSPAN18, IRAG1, MLXIP, RIPOR1, VIPR2, RNF216, CBX1,
BOC, KCNMA1, JAKMIP3, SHISA4, MAF1, GYPC, RAMP1, TMEM130, ZC3H7B, CHST14, DPYSL3, AIFM1, OGFOD3, GTF2IRD2B, FEZ1, DCLK2, ADARB1, NLGN2, FHL1, MTURN, RIMS3, GPRASP1, TNRC6C, EID1, DENND2A,
FBXL7, ZNF496, MARCHF9, B4GALT2, GSTZ1, MTCL2, PRDM8, PTMS, C3orf18, ADCY5, ARHGEF17, PLCD3, LTBP4, EXTL3, PARD6A, ZBTB47, FAM131B, IGFBP7, INPP5A, RANBP3, DBN1, KCNMB1, CIB2, LAYN, ZNF771,
ZNF865, DACT3, PRCC, CCDC69, SMOC2, ABCA3, BCL2, MTSS2, HGFAC, TSPAN33, TIMP2, LARP6, SYNPO, HSPB2, ZNF362, MAPK8IP1, MYOZ3, LINC02693, C1orf216, ATP8B2, CHST10, DTX3, IQSEC1, FOXP4, CDK14,
TMEM200B, PYGO1, PRKCA, PHF2, CSPG4, ZNF777, NAT14, AGAP1, KCNH2, RASL12, CUEDC1, RTL8B, FBXO31, TUSC1, ZNF219, BRD3OS, KLHL22, DACT1, SALL2, CCDC136, JCAD, CFL2, PTPRU, NRSN2, ZCCHC18,
LBH, ECRG4, PNMA1, DKK3, C11orf68, ADD1, COL6A2, FAM149A, HDAC4, SLC2A8, CADM4, SYT11, LAMB2, LTBP3, MEGF8, PTPN3, SNTA1, KIF7, GLIPR2, USP44, PHF1, UCK1, FZD1, RND2, TCEAL2,
TCEAL6, SCARF2, DMWD, AKT3, FXYD7, TSHZ3, KCNIP3, DOCK3, SGCA, PRX, CRISPLD1, SORBS3, LARGE1, ZNF703, FYCO1, MRAS, BET1L, LTBP2, AGBL5, EVA1B, FXYD6, PKIG, MARK4, NIBAN1, ARHGEF25,
SCARA3, TRIOBP, CAVIN1, WWC3, ABHD8, LIX1L, SPINDOC, CA11, SELENON, NLGN3, FHOD3, PCIF1, RAB6B, RAB11FIP3, ZNF835, ZNF263, ZDHHC1, GNL1, MPP2, TNFSF12, NCK2, TMEM109, JAM3, BMERB1, ZNF469,
LDOC1, CAND2, MANBAL, CACNA1H, GJC2, CPXM2, ADAMTS10, TMEM248, NENF, PNMA6A, HDAC11, TMEM25, MPDU1, ZNF423, PBXIP1, NALCN, PMEPA1, BCAS4, SCMH1, SEPTIN5, AEBP1, ALKBH5, PELI3, PDLIM3, VEGFB,
MAP3K3, ARNT2, FZD7, CASQ1, RHOBTB2, CTIF, RNF150, ATP6V0E2, COX7A1, NME4, LEFTY2, BRSK1, TMEM129, LAMC3, PCDHB7, ADCY2, RIMS4, MYL9, JPH2, GPR161, CUX1, GPRASP2, FKBP8, DNAJB6, BEND5,
HIPK4, PTPN9, ZFTA, LIMS2, PIP5K1C, RBPMS, CLIP3, TCF3, THRA, ARMCX2, DHRSX, C14orf132, SNRPN, SIVA1, INMT, UBE2D4, BAD, PTCH2, SERGEF, WTIP, ST3GAL3, TLE5, TTC28, AMFR, CACNA1C,
JAZF1, SHISAL1, PIPOX, TRIP6, PKD1, COPRS, PPP1R12C, PPP1R3F, RTL5, NXPH3, CDC42EP3, SLC22A17, KCTD2, FNBP1, PRDM11, ZNF503, LSAMP, MBTPS1, UBE2I, GNA11, PLXNA1, DCN, SSPN, SVIL, MAP6,
PCBP4, F11R, R3HCC1, BCL7C, EVI5L, ITPK1, RBM47, ORAI2, PDLIM7, CYS1, CD2AP, GNA12, FBXO17, ZNF71, ERBB2, CD81, P3H3, SPEG, SLC25A51, CRTAP, C22orf39, RAI1, ST3GAL2, MAP2K6, SYDE1,
SDC3, TPRG1, TCEAL3, ZNF48, FMNL3, WIPF3, GNAZ, CHD3, ST6GALNAC6, MXRA7, PLPPR2, CD99L2, CTXN1, COL8A2, POMGNT2, ENOX1, MAP4, ITPKB, PPP1R26, SCAF1, SMO, FGD1, KIF26A, RUSC2, EPM2A,
NGRN, TMED4, PKD2, PPP1R1A, CCR10, KRABD3, FOXL1, MARVELD1, SPTBN4, KLC2, GSN, CUEDC2, ZNF768, PACS1, METTL24, MYEF2, NPTXR, KCNQ4, CDS2, POU6F1, CTF1, CENPB, SAP30L, MVB12B, TADA3,
SYNGR1, ASB2, SNPH, DNAJC18, SCRN1, TAFA5, TTC7B, FOXO6, LSM10, SOX15, LZTS2, ZBTB4, PLPPR3, AMIGO1, SERP2, PROB1, ASMTL, TFDP1, SH3RF2, ANXA6, EFEMP2, C12orf57, MAP7D1, WDTC1, CRTC3,
GPD2, ZNF428, MLLT1, EHBP1L1, C9orf78, FAXC, RILPL1, PATZ1, EMILIN1, OSBPL5, SARM1, SLC39A11, TGFB1I1, TLE2, ADGRL1, CREB3, HABP4, RAB11FIP5, SNHG32
